microRNA set: PLAC2
Species: Homo sapiens
Database: miEAA, NPInter mature

microRNAs (1):
- hsa-miR-106a-3p
